microRNA set: mir-4654
Organism: Homo sapiens
Source: miEAA, miRBase Family precursor

microRNAs (1):
- hsa-mir-4654
